MYNN (myoneurin)
Homo sapiens, ChEA3 tissue library, brain

Content: genes co-expressed with the factor in samples of this tissue

Co-expressed genes (300):
EIF4E RP11-572P18.1 CSNK1A1 DDX5 RPL7 NUP43 TMEM33 DCLRE1C LDHB C6orf62 LCLAT1 WTAP PSMA2 UBA6 TLK1 SAR1A BAG4 BNIP3L COPB1 ORC4 CHP1 SEPTIN7 SLC39A9 CHD1 XRCC5
TOB1 MRPL42 ANKRD10 BZW1 MORF4L2 PAFAH1B2 MTPAP SRGAP2C AC008072.1 SUB1 GNAI3 ZNF286A FANCD2 RP11-234B24.6 ASCC1 HTN1 RP11-500M8.7 PRDX3 HAT1 SRSF6 OGA DPYSL2 PSMA4 STMN1 AEBP2
PGM3 UBR2 SBNO1 DDX3Y ARF6 MAPK1IP1L NAA25 ZNF518B THRAP3 LINS1 ARID2 THUMPD1 LDHAL6CP SDCBP ARHGAP15 ETV5 NUP107 ZNF410 POTEC PIAS1 GPBP1 PHIP CCNG1 MTERF1 CBX5
PPP1CB XRRA1 RO60 MORF4L1 HBP1 RSPRY1 PPP6R3 CACUL1 STT3A RECQL CPNE3 MGA MOB1A RP11-153M7.3 PPP1R12A THOC2 RDH16 MMS22L DDX3X PSMB5 CHD9 RAB33B TPH2 ALPK1 CCND2
HSPE1-MOB4 DCUN1D1 CCT8 EIF3E BNIP2 TSC22D2 CALU RARS1 AASS KLHL28 ARL6IP1 SLFN12 POGLUT1 KIF23 CALM2 APOL4 CYSLTR1 PUS7L TECRL PPIP5K2 SNRPGP10 TBL1XR1 PTBP2 CAPZA1 PCMTD2
PPP2R5C STRN3 MMADHC IGFL4 SLC35F1 FNIP1 CTD-2554C21.2 ZNF292 SEC22B ITGB3BP FAM171B SNX13 CAPS2 CAPZA2 PAPOLA PTPRG CDH2 USP31 RP11-386I23.1 TGFBR1 ZCCHC7 DDX47 PUM2 TEX35 LSM12
MIER3 PARP15 NUSAP1 DCP2 C9orf72 ETNK1 GLYATL1 ATOSA SRPRB ZMYM2 MIER1 TMEM41B CDK1 RP11-98J23.2 RANBP2 EPRS1 TMEM182 CAMK2D ANP32E ZNF644 S100PBP NLGN1 TPI1 SEMA3A SPATA6L
SLC22A16 PGGT1B GDI2 HTN3 DELEC1 ARF4 GADL1 TFPI EPM2AIP1 ANKIB1 TMEM209 POC1B SSBP2 AHCTF1 PAN3 MORC4 IGDCC4 WDHD1 SLC22A25 MED7 PDS5B ACSM2A SLC38A2 OCIAD2 ZNF638
SSR1 TXLNA ZGRF1 REV3L REDIC1 SOX9 RNLS HMGCS1 RP11-286N22.8 ESD DENND4C SRSF3 DMTF1 SKIC3 YWHAZ SET IDH1 ORC3 MMP16 RBPJ UBE2W ZNF22 NHSL1 SNX27 FDFT1
CLCN3P1 CKS2 ZNF451 NXNL2 EFCAB6 CNOT9 C18orf54 MRPL50 FAM117B ATF2 NUDT16L2P DPH6 ZNF417 SF3B1 ZNF225 WSB1 WDR36 ASB4 SHC4 UBE2G1 FAM76A ANKRD28 RRM1 ABCE1 CDC42BPA
MDM4 AP002962.1 LCOR CKAP5 AQR PATE4 TCF12 UBA3 SRGAP2B SREK1 CTD-2116N17.1 VPS35 TIGD1 TRIM4 AKR1B15 CFAP69 ZNF224 EIF2S3 RP1-76C18.1 BARD1 HTRA4 ADNP UBE4A POU5F2 SALL3
CCNT1 DRC3 ERO1A OCLN RP11-526A4.1 CCDC82 RANBP17 LLNLR-285B5.1 MPHOSPH9 PRKAA1 BAZ2B FABP7 DYNAP PCMTD1 RNF217 P4HA1 CBR4 MCTP2 NDC80 ESF1 RIMKLB SARNP ZNF124 RP11-484L7.2 LDHA
